# pulmonary hypertension

Organism: Mus musculus (genes given as human orthologs)
Source: Harmonizome dataset MPO Gene-Phenotype Associations
Set type: phenotype
Association: gene-phenotype associations from phenotyping studies of knockout mice
Measurement: association by various assays depending on phenotype

Increased VASCULAR RESISTANCE in the PULMONARY CIRCULATION, usually secondary to HEART DISEASES or LUNG DISEASES.. A syndrome with pathological changes in the pulmonary arteries and impaired PULMONARY CIRCULATION that can be the result of PULMONARY HYPERTENSION. Ayerza syndrome is characterized by slowly developing ASTHMA; BRONCHITIS; DYSPNEA; and CYANOSIS in association with POLYCYTHEMIA. (Experimental Factor Ontology, EFO_0001361)

Genes (8):
ADORA2A, BMPR2, CAV1, LMNA, NOS3, NPPA, VHL, VIP

Link: http://www.informatics.jax.org/searches/Phat.cgi?id=MP:0003548
